Compound: CHLORAMBUCIL
Species: Homo sapiens
Database: Probes & Drugs

Targets (17):
- AKR1B1 (aldo-keto reductase family 1 member B): biochemical pActivity 5.03
- CHRM1 (cholinergic receptor muscarinic 1): biochemical pActivity 4.45
- CYP2D6 (cytochrome P450 family 2 subfamily D member 6 (gene/pseudogene)): biochemical pActivity 4.19
- GABRA1 (gamma-aminobutyric acid type A receptor subunit alpha1): biochemical pActivity 4.66
- GABRA2 (gamma-aminobutyric acid type A receptor subunit alpha2): biochemical pActivity 4.66
- GABRB2 (gamma-aminobutyric acid type A receptor subunit beta2): biochemical pActivity 4.66
- GABRG2 (gamma-aminobutyric acid type A receptor subunit gamma2): biochemical pActivity 4.66
- GMNN (geminin DNA replication inhibitor): biochemical pActivity 4.95
- HIF1A (hypoxia inducible factor 1 subunit alpha): biochemical pActivity 5.0
- LMNA (lamin A/C): biochemical pActivity 4.82
- MAPT (microtubule associated protein tau): biochemical pActivity 4.75
- NFKB1 (nuclear factor kappa B subunit 1): biochemical pActivity 5.05
- PMP22 (peripheral myelin protein 22): biochemical pActivity 4.47
- SLCO1B3 (solute carrier organic anion transporter family member 1B3): biochemical pActivity 4.26
- TGR: biochemical pActivity 4.3
- THPO (thrombopoietin): biochemical pActivity 5.0
- TSHR (thyroid stimulating hormone receptor): biochemical pActivity 5.55
